Organism: Homo sapiens
Source: DSigDB
Evidence: ChEMBL activity

Targets (1):
- HSD11B1 (hydroxysteroid 11-beta dehydrogenase 1)

Compound: Tormentic acid methyl ester
